Organism: Homo sapiens
Source: Gene Ontology annotations
Aspect: biological process
Evidence codes: IDA direct assay; IMP mutant phenotype

Genes annotated directly (4):
- ATG7 (autophagy related 7): involved in, IDA PMID:20543840
- CAV1 (caveolin 1): involved in, IMP PMID:21382479
- FAS (Fas cell surface death receptor): involved in, IMP PMID:21382479
- FOXO1 (forkhead box O1): involved in, IDA PMID:20543840

GO term: cellular response to hyperoxia
Any process that results in a change in state or activity of a cell (in terms of movement, secretion, enzyme production, gene expression, etc.) as a result of a stimulus indicating increased oxygen tension.
Identifier: GO:0071455
Synonyms: cellular response to hyperoxic stress; cellular response to increased oxygen tension
Parent terms: is a cellular response to increased oxygen levels; is a response to hyperoxia; is a cellular response to chemical stress
